Organism: Rattus norvegicus
Source: miEAA, GO Annotations indirect mature

microRNAs (2):
- rno-miR-106b-5p
- rno-miR-93-5p

microRNA set: positive regulation of collagen fibril organization (GO:1904028)
